Rad51B-Rad51C-Rad51D-XRCC2 complex
Schizosaccharomyces pombe, Gene Ontology annotations

A DNA recombinase mediator complex that contains the Rad51 paralogs RAD51B, RAD51C, RAD51D, and XRCC2, or orthologs thereof.

Identifier: GO:0033063
Synonyms: BCDX2 complex
Parent terms: is a DNA recombinase mediator complex; is a nuclear protein-containing complex
Aspect: cellular component
Evidence codes: IBA biological aspect of ancestor

Genes annotated directly (1):
- rad55 (DNA recombination mediator, RecA family ATPase Rad55/Rhp55): part of, IBA
